# platelet-type bleeding disorder 8

Organism: Mus musculus
Source: Rat Genome Database disease ontology annotations
Evidence codes: IAGP association of genotype and phenotype; ISO sequence orthology

A blood platelet disease characterized by mild to moderate mucocutaneous bleeding and absence of adenosine phosphate induced platelet aggregation that has material basis in homozygous or compound heterozygous mutation in the P2RY12 gene on chromosome 3q.

Genes annotated directly (2):
- P2ry12 (purinergic receptor P2Y, G-protein coupled 12): IAGP from MouseDO; ISO from OMIM
- Itga2b (integrin alpha 2b): ISO from ClinVar PMID:11798398

Identifier: DOID:0060692
Synonyms: ADP platelet receptor P2Y12 defect; BDPLT8; bleeding disorder due to P2RY12 defect; bleeding disorder, P2RY12; bleeding disorder, P2RY12-related; IMPAIRED ADP-INDUCED PLATELET AGGREGATION
Parent terms: is a autosomal recessive disease; is a blood platelet disease; is a Inherited Blood Coagulation Disease; is a Hemorrhage
